Organism: Xenopus laevis
Source: Gene Ontology annotations
Aspect: molecular function
Evidence codes: IDA direct assay

Genes annotated directly (2):
- neil3.L (nei-like DNA glycosylase 3 L homeolog): enables, IDA PMID:30842657
- traip.L (TRAF interacting protein L homeolog): enables, IDA PMID:30842657; IDA PMID:30979826

GO term: MCM complex binding
Binding to an MCM complex.
Identifier: GO:1904931
Synonyms: mini-chromosome maintenance complex binding
Parent terms: is a protein-containing complex binding
